Organism: Homo sapiens
Source: miEAA, GO Annotations indirect mature

microRNAs (137):
hsa-let-7a-5p, hsa-let-7b-5p, hsa-let-7c-5p, hsa-let-7d-5p, hsa-let-7e-5p, hsa-let-7f-5p, hsa-let-7g-5p, hsa-let-7i-5p, hsa-miR-100-3p, hsa-miR-103a-3p, hsa-miR-1252-5p, hsa-miR-1253, hsa-miR-125b-2-3p, hsa-miR-127-5p, hsa-miR-1272, hsa-miR-1277-5p, hsa-miR-130b-5p, hsa-miR-1322, hsa-miR-134-3p, hsa-miR-139-5p, hsa-miR-16-5p, hsa-miR-185-5p, hsa-miR-190a-3p, hsa-miR-194-5p, hsa-miR-196a-5p,
hsa-miR-202-3p, hsa-miR-221-3p, hsa-miR-26b-5p, hsa-miR-296-5p, hsa-miR-297, hsa-miR-30a-3p, hsa-miR-30d-3p, hsa-miR-30e-3p, hsa-miR-3122, hsa-miR-3141, hsa-miR-3171, hsa-miR-3187-3p, hsa-miR-329-3p, hsa-miR-335-5p, hsa-miR-342-3p, hsa-miR-34a-5p, hsa-miR-3616-3p, hsa-miR-3616-5p, hsa-miR-362-3p, hsa-miR-377-3p, hsa-miR-3911, hsa-miR-3913-5p, hsa-miR-3919, hsa-miR-3928-5p, hsa-miR-3941,
hsa-miR-4277, hsa-miR-4306, hsa-miR-4435, hsa-miR-4436b-3p, hsa-miR-4455, hsa-miR-4458, hsa-miR-4462, hsa-miR-4463, hsa-miR-4481, hsa-miR-4487, hsa-miR-449b-3p, hsa-miR-4500, hsa-miR-450a-1-3p, hsa-miR-4632-5p, hsa-miR-4643, hsa-miR-4644, hsa-miR-4662a-3p, hsa-miR-4678, hsa-miR-4685-5p, hsa-miR-4691-3p, hsa-miR-4693-3p, hsa-miR-4699-3p, hsa-miR-4701-5p, hsa-miR-4711-3p, hsa-miR-4711-5p,
hsa-miR-4745-5p, hsa-miR-4747-5p, hsa-miR-4756-3p, hsa-miR-4789-3p, hsa-miR-4795-5p, hsa-miR-4803, hsa-miR-5011-5p, hsa-miR-511-3p, hsa-miR-5192, hsa-miR-5196-5p, hsa-miR-544a, hsa-miR-545-5p, hsa-miR-548ac, hsa-miR-548ae-3p, hsa-miR-548ah-3p, hsa-miR-548aj-3p, hsa-miR-548am-3p, hsa-miR-548aq-3p, hsa-miR-548bb-3p, hsa-miR-548d-3p, hsa-miR-548h-3p, hsa-miR-548j-3p, hsa-miR-548s, hsa-miR-548x-3p, hsa-miR-548z,
hsa-miR-567, hsa-miR-5683, hsa-miR-573, hsa-miR-579-3p, hsa-miR-584-3p, hsa-miR-588, hsa-miR-603, hsa-miR-609, hsa-miR-651-3p, hsa-miR-6513-5p, hsa-miR-664b-3p, hsa-miR-6731-3p, hsa-miR-6735-5p, hsa-miR-6748-5p, hsa-miR-6759-5p, hsa-miR-6770-5p, hsa-miR-6772-5p, hsa-miR-6793-5p, hsa-miR-6795-3p, hsa-miR-6806-3p, hsa-miR-6826-3p, hsa-miR-6837-5p, hsa-miR-6856-3p, hsa-miR-6879-5p, hsa-miR-6887-3p,
hsa-miR-7-5p, hsa-miR-711, hsa-miR-7112-3p, hsa-miR-7160-3p, hsa-miR-7162-3p, hsa-miR-7843-5p, hsa-miR-7847-3p, hsa-miR-8064, hsa-miR-8485, hsa-miR-874-5p, hsa-miR-887-5p, hsa-miR-98-5p

microRNA set: dense core granule (GO:0031045)
